Organism: Homo sapiens
Source: TFLink, small- and large-scale evidence (part 2 of 5)

Targets, continued:
PHYHD1, SMCP, STUM, FST, VPS9D1, IL1A, GLRA1, TSGA10, PLXDC2, FOXO4, MTPN, FOXN1, ATP8B2, DHX30, NUCKS1, TRIM27, CEP57, EXOSC9, SYT4, ELAVL1, TAF3, RALGAPA2, SFMBT1, S100A10, ABCG1,
ALG10, TEF, CMIP, TMEM222, NAA30, TMEM101, PPP3CB, WDR81, INSR, SLC43A1, ARHGAP20, EIF3A, UTP18, TMEM65, RB1CC1, POR, ORC1, KAT7, UGT2B11, MTFMT, PRKACB, ESR1, CNNM2, AMOTL1, TSHZ2,
MERTK, SCN2A, WFDC9, NUP93, ACACB, REN, PSME4, PDS5A, DHTKD1, ZBTB41, NBEA, ANKS4B, PRODH, RPS28, TRIM28, OLIG3, DEFB112, UFSP2, TMBIM6, SQLE, SUPT16H, ZSWIM4, EZH2, ADAMTSL3, IFIT1,
EFCAB14, CLDN5, BRD9, CNTNAP2, PADI1, EGFLAM, FBP2, SOCS1, DNAJC16, GPS2, HCFC1, ALCAM, TJAP1, ZNF593, TRIM15, RANBP3L, REP15, CEP85, IGF2BP2, RASA1, DDX19A, RPL26, NBDY, ADH5, GPT2,
RGL2, APCDD1L, PRDM2, ETV3, AKT3, COPS7A, GOLT1B, LNP1, ZKSCAN4, WDR1, TPPP, KRIT1, RPP25, CHCHD10, ATOSB, NBPF12, HAL, HECTD1, QPCTL, GRAMD1A, TUBGCP6, KIAA0513, NOSIP, PMEPA1, DPYSL3,
SORCS2, COA6, MOGAT1, PPP1R3B, CIB4, APOBEC3B, KLLN, IFT54, PPP1R3D, MATN1, PCLO, MS4A8, HAUS6, TVP23B, FNDC10, ORC2, BTBD3, EIF2S3, ZNF711, HHAT, BEST3, C7orf25, PLIN4, MED1, DNAJC19,
C1orf74, PRPF3, FCHO1, ZMYND11, MAFA, CMTR2, ADGRG5, TADA3, MED20, RDM1, OR11L1, H2AJ, ATP2C1, SLC6A6, PGBD2, DET1, SLC9A8, SND1, ZNF575, TLR7, SLC2A3, TRMT11, MRRF, ZNF800, ADGRF2P,
C10orf62, SLC1A5, C20orf96, CRIP2, SLC35F3, CLCN5, KLHDC8A, WDR43, LRIF1, ARID5A, ZFP2, CD3E, SBK2, INTS10, ZBTB48, PCDH9, RAP2B, LIMK2, GNL3, TEN1, FAM168A, BMF, PMVK, GZMK, MTHFD2,
DDX10, TMEM154, TULP2, ALDH1A1, ROBO1, SMCO2, OGDH, CHRNB1, TBCK, DDX6, ART5, PSAT1, RUFY2, ZDHHC12, TRIM23, INAFM2, PHF7, NAIP, SOX12, RPUSD2, SELE, ARHGAP24, NDUFAF5, PITPNA, GTF2A2,
ITSN2, SLC38A12, HEATR1, GFOD1, RWDD3, PPIA, GALNT4, PIK3R4, CALB1, ARK2N, GCSH, RNF138, RELB, DTWD2, PPP2R2A, THNSL1, RAB8B, TBC1D5, KDM1B, HOXD11, AQP1, PSMD9, RABGGTB, EPB41L1, TAB3,
KIF3C, NPHS1, ISCU, FAM169A, FGG, RHBDL1, TEX264, NCDN, RPA2, MAP7, CC2D2A, SPN, MARCHF7, TRIP12, DDX31, ZFY, DBT, NUP35, REXO5, SLC16A1, TMPRSS12, ZBTB20, OSGIN2, DDO, NECAP2,
PPP1R27, TBC1D2B, KRTAP5-2, AREL1, FOXJ1, MRPS30, MRPL14, PDZK1IP1, TRAPPC13, RFX8, SMO, CLVS2, NFKBID, ENPP4, ZNF577, ATP6V0D2, DYNLT2B, SMC4, NOS1AP, DNAJC22, SIRT3, DHX37, PAN2, PROS1, PSMD5,
GSX1, PSMA3, IPO9, EVC, FBXL17, DMWD, S100A16, SUCLG2, ACCS, MMP1, TMEM221, SUPT6H, NCOA4, RUFY1, PANK4, SDHAF4, NUP205, L3MBTL2, CCDC9, NIPSNAP1, SLC4A1AP, DHX40, AGPAT4, FOXA2, IL1R1,
DUS4L, HSD17B11, NFYC, FGF14, OXNAD1, LPO, TBCA, SERPINA1, RNF187, PARP12, LMNTD1, PIGL, ZBTB37, DLEC1, CNBD2, VEGFA, STPG4, MED30, NPPB, STRBP, SUSD3, SLC19A3, TINF2, TTC9, SUGT1,
TMEM259, SREK1IP1, ARID1B, VPS45, LIME1, SLC7A6, PTPMT1, CSRP2, ZIC5, RASGRF2, SH2D3A, KHNYN, INAVA, REST, ZNF329, DHRS2, DLGAP4, PODN, ZNF696, TMEM38B, HS3ST5, SHTN1, SDHAF2, MGST1, MAP1B,
HK2, RAMP2, TRAM2, MR1, ZNF784, SEC23IP, THAP11, ZNF555, PCM1, XPO1, EMX1, NANP, PEBP1, NTAQ1, CFAP68, C9orf152, STK36, RPS2, TMEM116, GANC, RBM39, WDR20, ZBTB39, DHX32, NABP1,
MTMR4, SNX9, EPB41L5, HTR5A, THUMPD3, KIAA1549, ABCC10, MCM9, OGA, MED13L, NEMF, FRS2, RGS8, KCNH5, AHR, LGALS7, MTTP, KCNQ1, PRKAG2, NSD3, ORMDL1, TPMT, STOML2, RAB37, CCDC85B,
MBOAT2, RABEPK, CSMD3, RTN4IP1, TAMM41, PSRC1, CDC42BPA, DNAH11, EFCAB12, PPP2R5D, NXNL2, METTL18, KDM1A, MIEN1, ALG14, SKP1, NCOR2, KCNK15, FEV, ITGB3BP, ZDHHC23, CBY3, SORBS2, EXOSC7, ZBTB12,
PRTG, CLDN7, AHSP, PRADC1, DEFB132, RFC1, FETUB, PLAAT5, CTNNA3, GCKR, GUCD1, UNC93A, ARL17A, NOVA1, CYP19A1, CDYL, PSMB4, WDR73, PNKP, SLC5A10, DYRK1A, GCM1, KLHL3, SUSD2, NDUFA7,
GDPD1, ANKRD1, PER1, TMEM243, CDK8, SH3YL1, RHBDD2, TRANK1, BARX1, MDFI, CLASP2, ATAD5, MYOC, STAT5B, ACTA2, PMF1, SERPINA4, PARPBP, ADRB1, NPFFR1, GON7, PERP, NOTCH1, VWCE, PHF21A,
BST1, DTX4, SIRT5, PABPN1, GPRIN2, LPCAT4, GAB2, NWD2, CDR2L, SELENON, CCDC197, CCDC183, TYW2, SNX29, INVS, GPD1, AGTPBP1, TMEM229B, ZNF600, SNAPIN, DCUN1D1, SMIM14, MESD, GJA8, CCDC106,
DYNC2I1, TAF4B, NEK6, TOX4, ZNF215, GPR132, COMMD5, ZSCAN32, ATP13A1, SLC36A4, PARD3, TTC7B, SART1, PLEKHG4, SPCS2, TMEM63A, LHX8, PTP4A2, KIF6, ZSCAN30, SLC4A3, SDR42E2, ANP32A, TRIM34, AFM,
IBA57, CLK4, KCNT1, FAM209B, COX5B, GCN1, ATG10, DCAF8, RIDA, MACROH2A2, TAF7, SMIM7, PCDH12, DPEP2, KIF1B, ARHGAP28, PRKCH, NTF3, TLX2, MSRB2, KRTAP10-6, MRPS26, C5orf15, MROH7, ERP27,
AIP, EXOSC3, TH, NCS1, SMCR8, SEMA4D, HAUS1, SMYD5, CXCR3, CCDC170, LRGUK, HJV, HELQ, RXRG, ANKMY1, DLL4, MAB21L3, H2BC9, NUAK2, LSM4, F2RL1, SHMT2, UBLCP1, CERS4, LAX1,
MTAP, CDK5RAP1, GGACT, ZNF358, MCRIP2, COX7A2L, TMEM192, EFCC1, CCDC146, ZAN, DLX2, THEM4, ACOX2, MIX23, HYCC1, INO80B, CBX3, TRPC4AP, MBOAT7, GNPNAT1, ZNF2, PLXNB2, NDUFA12, ANKRD9, NDUFV2,
COX20, TMEM17, ALG1L1P, FBXL9P, KARS1, FEZF1, SSU72, PEX1, SLC2A11, MIGA2, FOSB, IGLV5-37, PLCG1, ATXN1L, C3orf52, HNF1A, LMLN, ACTMAP, SMAD6, CEP78, CYP2U1, ZGRF1, SLC16A13, SAP18, IL31RA,
GLT8D1, ZBTB33, C1S, PON1, RAPGEF4, MCF2L2, RORC, C1orf159, UQCRC1, TIMM50, TEKT4, NCK1, MGAT2, SORT1, DYSF, COQ8A, HPS1, DDX23, GRN, ECRG4, PROB1, MCM3, METRNL, EPB41L3, RNF19A,
ZBED5, C19orf53, TMEM191C, HOXA1, CSTF3, TTC23, CSTF1, LRRC52, KCNK12, DERL2, NAGS, B4GALT2, IFT27, MEIS2, ATF6, PRMT9, MTG2, GPN2, LY6G5C, ALMS1, CDKN1B, AOPEP, AHSG, CPED1, AMER3,
COG3, HMOX2, ZNF8, EXPH5, RIOK3, ZFTA, POP7, DMD, PTGFRN, PARS2, CCDC102B, TINAGL1, CRACD, BICRAL, PITPNC1, MARK3, ADIPOR1, UBE2F-SCLY, GDF9, VCAM1, SPATA7, MYH14, COPS4, CFAP298, ABHD14B,
ERP29, SFXN4, DEFA5, THADA, GAPVD1, UPP2, BPIFB6, CENPO, DPP3, FAM50B, CACTIN, IL6R, RIMBP2, IFTAP, ABHD17A, TRIR, PINLYP, UGGT2, LDAH, DMTN, ARL3, STARD3NL, TMA7, TPM1, ALG12,
C6orf47, MTCL2, CDK5, IL7, PRSS8, KRT37, WDR27, JMJD8, ZNF143, BDKRB2, CFAP43, SYT1, SYNGR4, GCH1, FNDC1, KLC2, COMMD6, ODAPH, KBTBD13, VAPA, ADHFE1, CDKL3, KCNB1, IARS1, RASD2,
C19orf67, NUMA1, WDR70, CCDC93, MAP4K2, ATP6V1H, DNAJC13, RTF1, ITPRIPL2, FAM131B, SRI, COXFA4, JAGN1, ZNRF1, PRKD3, GSTA2, SMIM9, MED17, SULF2, PKP4, RIPK3, RPS6KB2, ZNF467, FBXO31, MSLN,
TTF2, NOAZFP, ADGRG6, RIBC1, PPA1, DNAJC2, PCNX4, TMEM185B, SHROOM2, YTHDF2, TRMT61B, ZNF790, PIK3C2B, NECAB3, XPO6, RGS7, NHP2, SRGAP2B, CDC42SE2, FBXO43, CCRL2, GIMAP5, ARHGEF10L, PITHD1, ATPAF1,
AK6, FNDC3B, SP6, CRYZL1, FBXO40, CFAP97D1, ZNF623, TRIM56, MSS51, RPS4X, NLE1, SH3BP2, FLNA, TBC1D30, ACVR2A, GRID2, KLHL34, BEX1, ATRIP, HPR, SPOCK3, GPR42, ZBTB43, ADAMTS2, MYBPC2,
CDCA4, IL6ST, GMDS, ZCCHC8, NCBP2, PLEKHM2, SYT14, GPRASP3, SPINDOC, RNF212, ARHGEF26, PLCG2, ZNF782, TBC1D25, ABL1, AFAP1L2, TEX10, TRAIP, SNX2, PRKDC, HS3ST3A1, ALDOC, MRNIP, MTFR1, SLC16A4,
MSMP, SPARC, CHMP4B, ZP3, DNAAF4, POLR3C, DEPDC1, NALF2, ETF1, RTL10, SPECC1L, GSDMA, COX6C, NUMB, SV2B, RGS14, GALNT16, ARNT2, PDGFD, SRRM1, C15orf61, KIF16B, VSTM4, GON4L, PFN4,
CFDP1, ERLN, ADGRL2, GNL1, DLST, C16orf86, DEF8, ZNF81, ASPG, RPL19, CDS2, DMAC2, ATP5F1C, TCP1, TBC1D24, DNAAF19, BKGD, TAF11, BUB3, ZNF250, COMMD3-BMI1, RMI2, RAET1G, ELANE, SAPCD2,
SLC22A17, TRPC5OS, TNRC6B, SLC39A4, FAHD2A, TTLL6, AMT, ATF1, LRRC75B, SHD, TRPM3, RUMY2, SIRT7, APOA4, BTF3L4, RAB14, CFAP263, MRPL22, COMP, HACD3, BHMT, DPY19L4, AFTPH, ILF3, RHOBTB1,
CTU1, CDC27, MGAT3, XRCC4, PCED1A, YEATS2, DNAH3, ZNF345, DNASE2B, SOWAHD, FAM171A2, UCKL1, LSP1, MCCC2, PITPNM1, IL1R2, FSCN1, IRAG1, MDFIC, RPS6KA2, PPP1R7, NCF4, ZNF280C, PTPN1, WDR93,
MLPH, ZWINT, DPH5, APOB, ACOT2, TRA2B, LRIT3, PLXNB3, NANOGP8, CLSTN1, ARMC8, NECAP1, EDF1, OTUD5, COPS2, STX8, KBTBD7, MISO1, ANKZF1, SBSN, USP17L23, GRIP2, SLC22A12, LPAR3, CHD1L,
OTOS, SLC26A2, MICU2, MAP6, ZNF23, NEDD8-MDP1, HYOU1, TAF1D, DARS1, NETO2, MED11, SESN3, MED18, MALSU1, GMCL1, PANK2, OBSCN-AS1, B3GAT1, FGFBP2, TMEM102, TCF3, VTN, RUBCN, RASSF5, PDF,
WWC2, GRID2IP, ABAT, NDUFA10, STMP1, TTLL9, C8orf48, BUB1, DLL1, SLC35G1, RNF144A, RIGI, ACSM6, IL36R, MTPAP, RABL6, BLZF1, APBB3, RHOBTB3, GP2, OR2K2, LSM5, MECP2, PDE6C, DNAL4,
ZC3H14, TSPAN2, HNRNPL, FIGN, MAP3K21, DELE1, PLXNC1, CDCA2, DUSP26, SLC71A2, ST3GAL1, SF3B1, FKSG49, FAR2, ETFDH, UBE2E2, TM4SF1, FYTTD1, CCDC28A-AS1, CLDN6, MOCS1, ZNF28, LIMA1, ZNF423, CRYAA,
GEMIN2, FEM1A, AURKB, CNGB3, C12orf60, CCR4, SSH2, DCK, GABRB3, OR2F2, SLC25A30, NR1I2, CDH1, RBM19, MFF, R3HCC1, TOR4A, ADAM10, BCL11B, DDHD2, NUDT7, KBTBD4, DNAJB11, PIK3R3, ZBTB7C,
PURA, ST6GALNAC6, PEDS1-UBE2V1, RARRES1, GTF2H2C, KCNJ3, DNAJB6, TAMALIN, PHF1, RDH12, RLIG1, HORMAD2, GET1, RABL2A, PLCZ1, NGLY1, INPP4A, DST, MST1, MEDAG, SLC17A4, NOS2, DRC10, ST6GALNAC1, ZBTB42,
DPEP1, SEL1L3, PHACTR2, EXOC7, ABCA10, GAL3ST1, SNX4, RBP4, CCS, PANK3, KIF20B, GIT2, ZNF700, SULT1C2, PPM1N, PIGW, LTAP1, TMEM263, LMAN2L, TBX3, CEACAM8, TRIM9, SP4, TRAJ2, OR6C2,
WDR89, L3MBTL3, POU2AF2, SRD5A1, SMIM5, TAS1R1, HAPLN2, SMDT1, TMEM41B, LHB, ATP6V1A, JOSD2, HAT1, PPM1G, MXRA8, CLIC3, TCAIM, ABHD14A, TMEM68, SEPTIN12, EPM2AIP1, PIP4K2A, MLKL, DENND4B, PCYT1B,
ARL6IP1, BAHCC1, UBB, CENPK, NDUFB5, ZNF319, SLC67A1, WDR53, RGS9BP, SEMG1, C5orf22, TRIM24, TOB2, PDE4D, TGIF2-RAB5IF, CCDC88C, CEP44, CRABP2, NAA80, TPST1, ZNF703, CNTNAP1, ZNF695, UGT1A5, TTLL11,
KIAA0040, SLC11A1, NDUFS6, POLK, KRCC1, MRPL46, GREM1, CCDC30, GNRH2, VWA5B1, LLPH, ZNF574, GPR82, BPTF, FAM43B, SGO1, TMCO2, HAGH, FOXK2, RHEB, SPMIP2, LRRC31, TTC17, DACH2, ORMDL3,
STRIP1, FDX1, IQSEC3, KIF18A, MC3R, PROKR1, POFUT3, PNPLA2, TSLIG2, SKAP2, PDE2A, MICOS13, CA7, TMEM170A, ATP7B, TTLL13, CDS1, FAM20C, MIER1, ADH4, CCDC102A, ZNF385B, GALNT10, FARSA, DESI1,
FTCDNL1, CAMKMT, CCR10, LRRC8D, SOCS7, ZNF460, PCSK6, MPRIP, COX6B1, ALDH4A1, ZNF214, MRPS10, TAPT1, WWC1, TEKT3, TWIST2, CTDSP2, SNX6, FGF9, FN3KRP, RAD54L, ZNF761, DOC2A, PRPSAP2, SYCP2L,
LYSMD4, CMKLR1, RNFT1, CREB3L2, SLC9A6, CAVIN2, MUC5B, KPTN, NDOR1, MRPS21, TYSND1, MYCBP2, ILKAP, PXMP2, APOL6, HERC3, SNX16, TLR9, DMP1, ERCC2, BHLHE22, CRYGC, POFUT2, PRMT5, ZNF117,
CEP41, ZNF561, ACSM2A, DRC1, SNAPC5, MAT1A, ZNF598, SFXN5, PPM1K, CYTH1, DFFB, MYPN, RPRD1B, UQCC4, WDR4, DARS2, H2AC4, LIG1, LGALS3, UBR5, SLFN5, UGT1A9, DNAAF11, STEAP3, SMIM19,
F13A1, DAGLA, FLT3LG, NCSTN, RAG2, QRFPR, AGBL3, LYL1, ARF3, CREB3L1, PSMB2, PHLDA2, TXNDC11, ARVCF, C22orf31, MAIP1, SWI5, B2M, SLC35D4, ASCC3, ARHGAP4, USP28, ATG4B, ALS2, FADS2,
TBCCD1, EXOSC2, IL15, SRPK3, SNTB1, KCTD16, CUL7, DMRT1, TRNP1, TCEANC2, ADRM1, DRC8, DOCK3, TWSG1, LASP1NB, ATF4, LTBP3, MDH2, MROH8, RNF150, NRG3, ANKRD17, RETSAT, TLR6, CEP170B,
TBCE, NDNF, MLST8, PCGF5, DNAI2, SELENOM, PZP, CNPY2, TEX2, CFAP410, LRCH1, UGDH, FAM184A, SPATA31G1, AGTRAP, CSPG4, ENO2, PRR15L, BAZ2B, CEP126, IFNGR2, TRPM7, F2, HAPSTR1, LACTB,
CCDC122, MOK, HDLBP, EFHC1, SRP19, MIOS, SLC17A1, LDLRAD4, QKI, ASIP, UTP6, GSDME, ATXN1, SS18L1, EML1, CDCP2, DPP9, POMT1, KLHL20, TENT5B, SPMIP5, ORAI3, VASH1, DNAJB1, PIGQ,
TCOF1, IL37, GRIPAP1, LRBA, USP2, TRUB1, RAB5B, KRABD3, WNT7B, BIVM, ABCC8, GLI4, NR5A1, VPS37D, ZNF579, PBDC1, SPAG4, FNDC3A, GPKOW, LINGO3, PLCXD2, CCDC47, HSD11B1, SLC19A1, TRPM2,
MST1R, ZCWPW1, NFE2, NR2E1, PYM1, PET100, DAPK2, RSPH3, ZNF667, F11R, TEFM, ZNF165, MARCHF6, ADPRS, ADRA1B, PDXP, CLPB, BCL3, BAG6, ODAM, EXT1, ADPRHL1, SYTL5, FAM222A, NUF2,
SGK2, NOTUM, HDIP1, HMGN2, ERICH6, PRLHR, RRAGD, TFG, AGTR1, SDE2, ZNF519, SEC14L5, QTRT1, RPS19BP1, TCAF1, BBS4, WNK2, BRD4, SDK1, CLRN2, SCG3, SEMA4C, FNDC8, C5orf63, FCSK,
APRT, TLR3, LRRC20, GSK3A, ZKSCAN3, FHIP1B, MPZL3, HNRNPR, AKAP10, MTMR7, KLB, NEU3, KLK2, KCNK18, ACOX1, RACK1, BAIAP2, FAM120A2P, NCKAP1, ASGR1, CRYAB, CHRNA7, SNRNP48, ARPP21, NCAPH,
TGFB3, NUDT18, CHRNA9, HPD, ELP6, CFAP90, AKAP11, FAM161B, TRIB1, SSPOP, NAA35, SLC46A1, SNAI1, TUBB, AKR1C2, WASF2, RHBDD1, NOC2L, CHCHD2, DYNC2LI1, FZD7, UBE2S, C1orf115, POGLUT1, GHRL,
SMC5, HOXD10, AP1B1, HEATR5A, STK32C, CPNE2, CAPN12, ACVRL1, MTCL1, VEGFD, MCU, DPF2, ARPC5, GNAQ, UBE2T, WFS1, TRIM55, FAM110B, POLR3K, RPAP1, DERA, PELP1, RBM15B, ITPA, UBE2W,
MEAF6, FUT1, TIMM8B, BOLA1, EIF4H, KDM6B, AP1M2, THRB, TBC1D9, TIPRL, ARMCX3, ARSF, RNF223, PAF1, MAN2B2, LRRC14B, SPP1, APBA1, SH3KBP1, TIE1, CASP10, COL9A3, CDK11B, ATP1B1, LYN,
CTF1, RGS6, LUZP1, PRKAR1B, SLK, CNMD, SLAIN2, RBM41, UBE2L6, ZNF687, MLLT11, TTI1, DGLUCY, GBP1, SLC16A5, CFAP95, GJC1, BET1, ULBP2, KDM3B, PIWIL3, EFCAB11, SEMA7A, PLG, MGME1,
CABLES2, TMEM238, TMEM230, SYNGR2, ZNF513, ZNF836, MTX2, FAAP24, ARMH1, KAT8, CCDC180, RHEBL1, SNX33, THNSL2, TMX1, NUP98, MBD2, RPL7L1, YME1L1, RNF128, ABCB10, PLCB4, TERF2, BLK, FAM135B,
TCP10L, RAD17, THAP8, BCKDHB, DNMT3A, CHD8, INTS15, KRT80, ZNF17, CEP97, CLCN3, GLE1, APOL1, ROCK2, NPC1, AQP9, BICDL1, ITPKB, ADGRA3, DACT2, FAM78A, MPP3, TMEM14C, MYCBP, CLDN23,
NADSYN1, SHROOM3, TPH2, TBXAS1, TBC1D7, CRK, FXN, LRRC15, RBKS, RDH5, PIGF, KYAT1, MCOLN1, TSPAN17, VCL, POU3F3, EDN1, COLEC12, FAM91A1, GET4, CNKSR2, KCNN3, GPATCH8, INSIG1, FHL3,
ENHO, SERPINF1, TDRD12, SMARCD3, A1BG, AQP4, PDGFA, TMEM238L, ZNF805, C11orf68, RAP2C, TRIM4, SLC30A7, CCN6, GDAP2, GPR157, DUS2, FNIP2, PSMB1, DDX54, SAA1, AK3, MT-ATP6, ZBTB34, PSMD3,
SERPINH1, ATP9A, ORAI1, C8A, ZSCAN16, SP3, IGSF5, TAP1, PNRC2, IDNK, ARRDC1, TRIM63, NSUN4, MRPL15, SERPINA7, ZFPL1, ACADSB, ZDHHC6, RUNDC1, STK38, ZMPSTE24, EPB41L4B, NT5C1B, IGFN1, ZDHHC5,
IGLV3-12, OR4C12, SLC25A24, RND1, STAU2, FBXO27, RPS29, PLXND1, DCP1B, PALMD, CGRRF1, FAS, ATP8B1, NCR3, MIB2, GPC5, CDC42BPB, EIF1AX, BBS12, RIF1, AJUBA, GNE, MTRR, NOP56, AP5S1,
CTSS, BYSL, H2BC11, NDRG1, STK25, RNASEK-C17orf49, AXIN2, SLC6A11, OSBP2, VPS13D, NRDC, RIMKLB, UBR3, PLEC, CCDC107, SAE1, RALA, OLFML2B, MRPL9, CUL3, TMEM167B, PPP4R3A, U2AF1L4, MAFB, POGZ,
P3H4, ACKR3, ZFP62, RCE1, C2CD3, ZSCAN21, DENND2B, MORN4, TPM3, NT5C3A, XBP1, SAP25, MYL10, POGLUT3, GPATCH2, CFL2, SFXN2, C1QTNF6, SYCE2, SYT6, SLC10A5, MRPS25, RPS7, ADAMTSL1, PKIB,
VSTM2L, RAB6C, IL32, SLC9A3, SDC1, SCAND3, NFXL1, TNPO1, APC2, SLC7A6OS, IGHV1-24, TUSC2, LRTOMT, ST3GAL4, SLC3A2, CYB5R2, PSME2, DCXR, GPER1, ZNF615, PKN3, DCLRE1A, UBE2K, YARS1, SLC22A13,
DCTN1, KIAA1143, ZFR, ARFGEF2, ANKRD55, PAX2, SEC13, DCLRE1C, NUP43, FGD4, TMEM134, ASAH2B, MRPS11, FAM170A, TYW3, SMC1B, LAMB4, TNFRSF10A, RRAGC, SFPQ, VRK3, SGSM3, COMMD1, GCC1, CCN1,
USP40, YTHDC2, EYS, FOXS1, PLIN2, GABPB1, COLGALT1, CIBAR1, KAZN, PUSL1, DPP4, BAP1, ZBED3, MED28, SNUPN, TOMM5, TIAM2, NAP1L4, TP53, HECW1, GPR158, CNOT1, MLC1, PLAAT2, ZDBF2,
TMC1, RFXANK, NSA2, PPFIBP1, COL4A1, SNTG1, ZNF431, LZTFL1, RAB6B, CHD2, TIMM10B, EOMES, SLC39A7, ARIH2, NDUFC2-KCTD14, HINFP, LMTK3, PKP3, REV3L, UNC50, KCNV1, ZNF614, KLHL6, SERPINA10, AWAT1,
TNS2, PLAA, CERS1, IRGC, DAXX, RANBP2, C2orf76, LARP4B, SMAD5, YWHAZ, GPR37, NFKBIL1, BCHE, ACMSD, OR9A4, AGAP1, ZNF337, MSRA, SCAMP1, GMFB, KRTAP26-1, PGM2, MIB1, ZNF286A, MAP3K15,
CTDSPL, SDHA, RBM22, TBX6, SEC23A, SETMAR, GSTP1, TNPO3, DTWD1, CCDC159, CCNT1, ATF5, TACR2, PHACTR4, SGSM2, HLA-DQB2, LRP11, AGPAT2, CDC23, PQBP1, TRADD, NDUFB9, ZBTB7B, MED22, TRPM4,
FAM53B, MEGF8, ACAP2, METTL24, ADARB1, USE1, MYH10, LIPG, RSPH1, CRTC3, TMEM205, SLC37A3, CEACAM5, SS18L2, HMGA2, MAP3K1, ZFTRAF1, ALDH1B1, MYOF, CDK5R1, ABTB1, CNGA3, GIP, TENT5A, PIGO,
FXYD6, SLC19A2, OGFOD1, CABP2, ADGRB3, CCDC200, NRG2, SLC8A2, MRPS5, BCL2, REEP4, KANK3, SNRK, CCDC198, CDC42EP5, UBALD1, PEDS1, PC, ARHGAP26, ERGIC2, ZNF140, PIK3IP1, TNS3, RAD23A, PPP2R1A,
DCBLD1, IDO2, ERCC6L, TMEM186, PEX6, MYO18B, RBMS3, TFDP2, TMEM50B, RNASE4, EIF2AK4, SOX6, CPA5, CYTH3, HACL2, CLNS1A, CAPG, GNPTAB, ST6GALNAC4, CCDC171, PRR14, ENO3, ELOC, ACAD8, EDEM3,
ARIH1, SLC17A3, HIPK3, RBSN, LUC7L, OS9, DNLZ, FZD2, PAPPA, ZNF221, MPV17L2, MBNL2, ZNF30, GPA33, TSLIG3A, EEF1AKMT1, FGGY, ISOC2, NOL3, VPS33A, PDGFRA, NR1D2, ARHGAP5, ENDOG, NANOS2,
RFX1, IER3, STAB2, KANK2, CUL2, ESS2, WHRN, CSTPP1, HOOK3, PARP11, DOCK8-AS1, TOMM40L, OSBPL3, ZNF827, DEF6, CACNB4, FAN1, PSME1, GSTM4, KLHL22, CORO1C, CDH24, HSD17B12, GPD2, GIT1,
ERCC6L2, ANKRD54, YWHAB, NTN5, MYBPHL, RPS6, CDIN1, KLF17, UGT1A3, LRG1, PPIL3, ZNF597, ZNF12, MTHFD2L, NLK, MIA2, DSEL, NT5DC1, SIVA1, SLC12A4, GPRIN1, SFTPB, NLGN3, BORA, METTL8,
RPL23, CCDC14, CETP, NCKAP5, MAML3, MS4A6E, CFAP47, TMCC3, SPTBN5, JMJD1C, RUVBL1, ZNF449, ZMYM4, NKX2-2, ZFP1, CUL4A, CEACAM1, PIPOX, GLI1, CA3, CYP11B2, SIRT1, PELO, MALL, SMARCA5,
NRG4, SLC22A31, SPRY1, TOP6BL, COPS6, DCUN1D2, TMEM97, ARRDC5, H1-1, LMAN1, CUEDC2, TUBGCP3, COG7, UBA52, CCDC190, NDUFAF1, NSMAF, RNASE2, RBP2, CTHRC1, SERPINC1, ZNF683, PDE6D, ZNF768, EMID1,
GPR83, SPRY4, ENTPD1, ING1, SFT2D2, CHKA, BLOC1S1, WIPI2, IGLV2-14, IL27, LCN1, COL16A1, SLC41A2, IQCB1, RAD51C, BCAR1, GADD45G, ATP10B, RFTN1, RPL27A, APOC3, SLC39A1, YIPF5, MAPK1IP1L, CASTOR3P,
NOL11, SHOC2, CYB5R4, CETN3, POC5, LRP8, B4GALT3, TOP2B, ADGRL3, PRELID3B, HSPA1B, VDAC3, RAB3C, MINAR1, ZDHHC19, TIMM9, ALG8, FBXO22, LMAN2, TLCD3B, ANKRD13C-DT, VPS52, IMMP1L, SLC15A4, ARID4A,
NCAPD3, BMAL2, DSC1, TNFSF13, ZNF692, SDCBP2, ARHGEF25, STK11, PPP6R2, ZNF195, MOV10, F8, PRPF18, AKR1C4, SPPL2A, DDX60, PBLD, GDAP1L1, IFFO1, UBAP1L, GRIA1, PRKCZ, SSR4, HTR2A, COX5A,
MTHFD1, MINDY1, KCNE4, ORC4, PCTP, CGN, AXDND1, RPL34, TEX52, CORO2B, ELAVL4, HMGCS2, VPS13A, SPTBN2, WWP1, CAGE1, ACP6, FAM241A, ZNF488, TP53I3, IRAG2, GABARAPL1, CCDC142, HEPACAM, ZNF697,
ESRRA, BIN3, CROCC, POM121, HPCAL1, GPX4, C1orf56, RNF157, BANF2, USP30, LRMDA, TFAP4, ST3GAL2, NRXN2, SMCHD1, RFC3, FAM117B, SENP5, NIM1K, FOXRED1, NAA25, GLYR1, THG1L, DENND4A, UBE2A,
B3GNT5, ZUP1, GSK3B, EDA, RANGAP1, CT62, PRMT3, TAF12, ACP3, ACTR1A, TMEM160, C8G, UTP23, ZNF706, CEP170, CCND1, NEO1, PLD6, ARHGEF17, SAV1, AP4M1, CDC20B, NKAIN2, LSM6, SRSF7,
PEX5, CST5, EOLA1, UQCR10, AVL9, POLR3A, SLC34A1, PTTG1, MMD, STIM1, SOX4, CTTNBP2, TRAPPC3, PIANP, DNAJA3, UGT3A1, ARMC12, KDELR1, SLC39A8, RAD54L2, CHML, TUBB4B, FBP1, COBL, EPHB1,
CEMIP2, ADRA2C, TFR2, NPAT, AOX1, TMEM214, CDK11A, SYK, SUMF1, GPBP1, YAP1, C19orf73, HLA-B, OSGEPL1, ABHD8, NIN, KLHL12, KIF20A, LHPP, MYL12B, APLF, MAGT1, OAS3, PPP4R3C, CCNL1,
LSM3, ZNF747, GPR17, ZNF557, COA1, CCDC148, ZFAND2B, NFYA, COQ6, FNDC11, NALF1, ZNF766, SCO2, FAM110A, EMC9, PPP1CA, ASIC1, HNRNPM, NXF1, ETFB, CDC123, PHF2, ANKRD23, SERINC5, ARHGEF28,
LAT, PCMTD1, SLIRP, R3HDML, NOX4, SLC25A12, LTC4S, MAMSTR, ZNF438, DRGX, PPP1R11, UBFD1, GGA3, KCNK3, SIX4, C1orf54, IL1B, CBLN2, PTPN18, ZEB2, SLC17A5, FBF1, SNRNP70, STK10, ZSWIM2,
TWNK, BHMT2, SLC68A1, ATP10A, TGIF1, EXOSC1, E2F8, MAP2K7, IFRD1, MKRN2, SPRN, AKAP19, RAP1B, CERS6, APOA1, SLC44A2, CHRDL2, KLRG1, ATG14, PSMC6, TMEM141, PTS, PEX7, NAV3, CDKN2B,
CHAC2, FBXW4, KLK6, TCEA3, PHF20, ARL5A, EIF4A3, ERP44, PGRMC1, SAXO1, S1PR2, TMEM266, LIN52, AQP5, EIF2AK3, ZBTB14, BHLHE40, WASHC2A, RRM1, TG, PLEK2, NKAIN4, FUT8, SLC22A23, TMUB1,
P2RY2, ETV7, DPY19L3, ITGB3, GALE, PXT1, PURB, SLC26A9, UBE2N, PTGR1, SRL, BAAT, CDK19, IGFBP1, BECN1, APEH, P3H3, PIWIL2, RUVBL2, HOXC9, PACRGL, SH3D19, PABIR1, C19orf44, CPB1,
SGSM1, DPH6, AP1S2, PLVAP, LYPD6, CHCHD5, WNK1, IGLV10-54, NAA15, COQ4, ARHGEF37, RPS5, PARP16, LCP2, ZNF551, TSEN2, ZNF691, GATAD2A, UXS1, NSG2, DOK1, HINT3, PLEKHB2, BRD8, THPO,
FAM78B, RAB40C, WDR3, IZUMO3, PARP2, NOA1, KLF6, CEACAM19, ARHGDIA, FKBP1A, MAEL, RNF6, LHX6, MOGAT2, ATF7, ARHGAP17, ANKHD1, S100A13, KIF4B, KANSL1L, MAP3K7, DOT1L, ANKRD13A, HSPB2, DNER,
PLCXD3, WNK4, SNPH, PSMA5, ANXA10, NDUFAF6, NIT1, JADE3, CWC27, PI4K2B, CKAP2, SSTR1, KCND1, ARMC5, CRIPT, BROX, ANKIB1, PARN, PTTG2, FBLL1, ARFGEF3, CDK2AP2, CBX5, PLA2R1, MAMDC4,
DKK3, FXYD2, TTC7A, PPP1R35, KLHL30, EIF3M, IMPACT, HAUS2, CFAP58, TMED9, SLC20A1, NT5DC4, C2orf78, SERTM1, MGST2, IFITM2, ZNF222, SUMO1, AJAP1, ZNF205, TUBB3, ARHGAP10, LRTM3, DCHS1, PLCXD1,
ORC5, C3orf38, TAF8, CCN2, DNAJB2, PCNT, ENPP6, APOBEC1, CLTA, EMB, PCGF2, ANKRD34A, ABHD6, KIAA0319L, NF1, NCOA6, SMARCC2, ZNF780B, SEC24B, AVEN, SRP68, BRWD3, SRSF4, FBXW9, BEST4,
PLXNA3, FRYL, ICE1, RPF2, ANKRD2, ACTL7B, KMT2C, ARL4C, RNF13, GALR3, PDILT, MTREX, SLC2A2, RFWD3, CALML5, PABPC1L, RPS9, MLN, ISG20, BCL10, GLUD2, VAV3, MRFAP1, EVPL, PAM16,
ZSCAN25, CFAP65, ZNF419, ARHGAP21, HRH4, FLT3, TTC38, SH3BP4, ZNF549, ASTE1, PDE4C, POPDC2, CSGALNACT1, PARG, TM4SF18, GTF2F1, RGSL1, BTBD10, SELENBP1, MYADM, MFSD6, SDC2, COG2, LTB, FMN2,
CCL4, PAQR3, TPCN1, NEDD9, TIMCC, ZNF260, PNPLA8, SEC24A, RPL28, TBC1D23, MLLT6, TENT5C, NR2F6, AMZ2, FIMP1, GNPDA2, KXD1, GOLGB1, SSTR5, CA4, PDZD2, SLC24A3, EXTL2, SMG8, TMEM167A,
MFAP3L, UBQLN1, CORO7, VWA5A, EIF2AK1, SLC5A9, TXLNB, ADH7, KAZALD1, ZZEF1, SUGP1, DOCK5, OR51S1, PAPOLG, PTMA, ENAH, HSPE1-MOB4, HBEGF, EGR2, TFAP2B, PXN, PSMB3, ITPR3, SLC9B2, HIRIP3,
JPH1, ITM2B, TRIP4, TBC1D13, HEYL, SLC30A4, YJU2, AKR7A3, MARCHF2, DENND1B, RFX4, WBP2, CRELD2, PLEKHM3, NUP85, MTFR2, EPHA3, FAM53C, CDC14B, TMEM120A, RFNG, CLDN19, QDPR, DZIP3, WNT9A,
RAB30, POLR2G, TOR1B, TAFA2, SCD5, TMEM150A, KITLG, B9D1, MKLN1, APOL5, MT-ND3, SPATS2L, SIAH2, ASPRV1, ANGPTL3, C12orf76, NUCB1, ATP8B3, TRPV4, PSMD11, DIAPH1, TENM4, TTLL1, ARID3C, FOXJ3,
CDC40, SHISA5, UNG, IRAK4, SLC25A45, BCAT1, SCAF1, CCDC141, CEBPZ, CLGN, ANG, ETAA1, STPG1, TUT7, MRPL19, PLEKHA7, DGCR6L, IGFBP4, MARCKS, BLVRA, ASB5, SMPX, SOX18, FBXL22, AGXT2,
CR2, SKP2, PDE6A, SPOPL, TCF23, LYAR, UBE2V2, LARS2, CA9, DDIT3, SKIC8, GJC2, PPARA, EDC3, ZDHHC7, FUOM, GBP4, TEC, ST20, NAALADL1, SPATS2, SLC41A3, ABTB3, BPGM, TPX2,
ALB, CSNK2B, DENND3, RDH10, TIMP3, SEMA3E, LRIG1, PPM1L, GMNN, TRDMT1, CA2, COX7A2, DDX19B, HSD17B1, ZNF570, PANX1, MYSM1, UCN2, SPATA21, AVIL, MMP11, PBK, PEX12, ZFPM2, LMTK2,
SARS2, MTA3, G3BP1, FZD3, ZNF320, DBR1, USP5, IFI35, PA2G4, DSG4, CALD1, PSMB9, CDH13, ALOX12B, ATP2B4, NOC3L, CAST, IL17RC, RIN2, BIRC5, ITPKC, HOXB13, CHD6, LATS1, AKR1B15,
ROPN1L, PNPT1, MPV17, OBI1, TMEM39A, RNF215, RBM47, CDCA3, WDR31, IRF1, FRG1, SCN4A, SLC9B1, DNALI1, MAP7D1, LDLRAP1, LAD1, PCYT1A, TCF7, DYNC1LI2, ITFG2, PROK1, WDR55, LETM1, COLEC11,
UGT1A7, BNIP5, AMPH, LHFPL7, CCNL2, NFE2L3, NTAN1, TRAV1-2, IGHMBP2, LTBR, PHTF1, ACTB, ATP5MGL, XKR8, GORASP2, UQCRQ, GCSAM, CTR9, CRELD1, VSTM5, PDE6B, RLF, PRDX6, ATP6V1F, VPS35,
MT-ND4L, FBXO25, MTERF1, LIF, OSBPL10, PNRC1, RNF115, TRIM61, DNAJC21, CADM4, GLS2, GOLGA1, HMGCS1, C3orf22, GALNT13, GSR, LRP3, LUM, TCF7L2, SELENOP, TECPR2, ZNF334, OBP2B, CNIH2, ANO6,
KCTD1, TSACC, SCAP, DNAJC4, SEPTIN5, PIF1, MPHOSPH9, COMMD8, TCF7L1, ADD3, VRK2, CD2BP2, IGKC, TEX35, NDRG2, CCL27, HS3ST4, GIGYF2, SLC14A2, VNN1, FAM163A, EEF2KMT, ZDHHC4, SMG5, FKBP14

Transcription factor: HNF4A (hepatocyte nuclear factor 4 alpha)
